Phenotype: Reticular pattern on pulmonary HRCT
Species: Homo sapiens
Database: Human Phenotype Ontology gene annotations
Description: On pulmonary high-resolution computed tomography, reticular pattern is characterized by innumerable interlacing shadows suggesting a mesh.
Identifier: HP:0025390
Parent terms: is a Pulmonary interstitial high-resolution computed tomography abnormality

Genes with this phenotype in their diseases (14):
- ABCA3 (ATP binding cassette subfamily A member 3): Idiopathic pulmonary fibrosis (ORPHA:2032, frequent); interstitial lung disease due to ABCA3 deficiency (OMIM:610921, 11/11)
- ATP11A (ATPase phospholipid transporting 11A): Idiopathic pulmonary fibrosis (ORPHA:2032, frequent)
- DPP9 (dipeptidyl peptidase 9): Idiopathic pulmonary fibrosis (ORPHA:2032, frequent)
- DSP (desmoplakin): Idiopathic pulmonary fibrosis (ORPHA:2032, frequent)
- FAM13A (family with sequence similarity 13 member A): Idiopathic pulmonary fibrosis (ORPHA:2032, frequent)
- MUC5B (mucin 5B, oligomeric mucus/gel-forming): Idiopathic pulmonary fibrosis (ORPHA:2032, frequent)
- PARN (poly(A)-specific ribonuclease): Idiopathic pulmonary fibrosis (ORPHA:2032, frequent)
- RTEL1 (regulator of telomere elongation helicase 1): Idiopathic pulmonary fibrosis (ORPHA:2032, frequent)
- SFTPA1 (surfactant protein A1): Idiopathic pulmonary fibrosis (ORPHA:2032, frequent)
- SFTPA2 (surfactant protein A2): Idiopathic pulmonary fibrosis (ORPHA:2032, frequent)
- SFTPC (surfactant protein C): Idiopathic pulmonary fibrosis (ORPHA:2032, frequent)
- STN1 (STN1 subunit of CST complex): Idiopathic pulmonary fibrosis (ORPHA:2032, frequent)
- TERC (telomerase RNA component): Idiopathic pulmonary fibrosis (ORPHA:2032, frequent)
- TERT (telomerase reverse transcriptase): pulmonary fibrosis and/or bone marrow failure, Telomere-related, 1 (OMIM:614742); Idiopathic pulmonary fibrosis (ORPHA:2032, frequent)
